central conducting lymphatic anomaly
Rattus norvegicus, Rat Genome Database disease ontology annotations

A lymphatic system disease that is characterized by dysfunction of the thoracic duct or cisterna chyli, leading to a retrograde flux of lymphatic fluid or abnormal drainage of lymphatic fluid and that has material basis in heterozygous mutation in the EPHB4 gene on chromosome 7q22.

Identifier: DOID:0081030
Synonyms: central conduction lymphatic anomaly; HFASD; LMPHM7; lymphatic malformation 7; nonimmune hydrops fetalis and/or atrial septal defect
Parent terms: is a hereditary lymphedema; is a autosomal dominant disease; is a atrial heart septal defect; is a Hydrops Fetalis
Evidence codes: ISO sequence orthology; ISS sequence or structural similarity

Genes annotated directly (2):
- Ephb4 (EPH receptor B4): ISO from OMIM; ISO from ClinVar PMID:21348050
- Mdfic (MyoD family inhibitor domain containing): ISS from MouseDO
